Gene list: hsa-miR-519a
Species: Homo sapiens
Database: Harmonizome dataset TargetScan Predicted Conserved microRNA Targets
Link: http://www.targetscan.org/cgi-bin/targetscan/vert_70/targetscan.cgi?mirg=hsa-miR-519a
Set type: microRNA
Association: target gene-microRNA associations predicted using conserved miRNA seed sequences
Measurement: association by computational motif search

Genes (922):
RTN1, HAUS6, ATM, FSTL5, LCLAT1, TSHZ2, WDR20, FOXF2, RAD51B, TOX3, TMEM170B, JAKMIP1, CXCL12, RAB8A, TLX1, FMR1, ARID4B, SLAIN1, SKIDA1, R3HDM1, ACTL6A, RNF216, CR2, CAPRIN2, NELL2,
IRF2BP2, STXBP5L, TOM1L2, ABHD3, FZD6, PIGA, HSPA13, ASXL2, CCDC88A, IKZF2, PIK3AP1, UBA6, SLC17A6, PIGS, KIF13A, SNX5, SYDE2, BMP6, ADAMTS8, RNLS, PCYOX1, MBNL1, CDK2, RBM25, UVRAG,
TANC2, TP63, FAM78A, PRDM16, ITGB4, POLQ, OTUD7B, UHRF2, BTG3, ZBTB5, USP28, TRIM37, COMMD6, STK38L, RORB, HNRNPUL1, RNF128, GDA, DAZAP2, LMX1A, KMT2A, SEMA4B, PECAM1, ATG16L1, RBM33,
RBBP6, ARID4A, BAHD1, RPRD2, USP3, PTHLH, NABP1, FILIP1L, SAMTOR, FJX1, ZDHHC14, UEVLD, HSPA8, USP31, BECN1, RCHY1, CAMSAP2, SORL1, ZFYVE16, HS3ST5, MIGA2, FANCM, ARHGAP29, PPP2R1B, BOC,
SOS1, ZFYVE9, ANKRD29, TGFBR2, TOM1L1, CEP97, STK17B, JAK1, ADARB2, EFNA5, GRB10, SATB2, BNC1, SVIL, BMPR2, ARHGAP12, ZNF652, ST8SIA4, ZBTB18, GLS, SMAD7, KBTBD2, ATP2C1, RFX3, RAPGEF4,
ZNFX1, ZNF280C, DPYSL2, FBXO48, ACVR1, ZNF704, LSM14B, CPEB3, FGF9, CCL1, ITPRIPL2, EREG, ARHGAP24, MASTL, CENPQ, SEMA7A, ELK3, SSH2, ABRAXAS2, TAOK3, UBC, KMT2B, LRRC55, TSG101, CSGALNACT1,
KREMEN1, BLCAP, CRY2, DORIP1, TESK2, SNRK, HOXB3, NKIRAS1, RPS6KA5, PGM2L1, TFCP2L1, CASD1, IER3IP1, SMOC2, DNAJC16, SLC25A12, AFG1L, HBP1, PKD2, TBC1D15, TMEM50A, AGO1, PURB, PPP1R3B, SMCR8,
NCKAP5, NPAS2, SUV39H1, ADGRD1, SASH1, HIF1AN, FRMD6, KCNN2, MARK2, GOLGA1, GOSR1, HABP4, SRGAP1, TSC22D1, ZFAND4, CRIPT, B3GALT2, BAG5, MEX3D, CHST11, STYX, ARX, CHRM2, DYNC1LI2, BTBD7,
GAB1, RSRP1, MAB21L1, DAB2, ENPP5, ZC3H7B, ARHGAP1, SGTB, SSH1, HIVEP2, CUL3, KIF23, ANKIB1, HOXA3, RRAGD, MBD4, CPEB1, NHLH2, E2F7, APH1A, CRISPLD1, RASD1, CPEB2, HPS5, ARAP2,
RAB10, HEY2, HAS2, ZNF236, FYCO1, MOSMO, PHLPP2, NIN, WDFY3, TBXAS1, NFIA, CENPO, PDGFRA, ASF1A, PTPN4, RBAK, SINHCAF, EPHA4, CDADC1, CRCT1, DNAJB6, NIPA1, CEMIP, PAK6, ENTPD4,
SAR1B, CELF2, MSMO1, FIBIN, KLHL20, ARL1, NRP2, PAPOLA, HECA, KPNA3, NPLOC4, APCDD1, ZNF217, SOCS7, FBXL5, MIMS1, EEA1, CD69, DMRT3, DCBLD2, HOXD8, PSD, IRAK2, HIF1A, PEX5L,
ZPLD1, BHLHE41, PIKFYVE, E2F2, SOX4, SMOC1, KCND2, PRKAA1, LDLR, PPP1R10, ABCE1, PKNOX1, NRSN1, ORAI1, QKI, SLC40A1, PLEKHA8, ACVR1C, TWF1, EMSY, RAP2C, NBEA, PGP, ING1, MAP3K2,
FBXL17, PRR15, SLC35D1, PER1, USP15, SRSF7, FAM13A, ATL3, EPHA5, CEP120, EPC2, TNFRSF21, CHD5, TAPT1, RUFY2, BRWD1, LPGAT1, EFCAB14, PDCD1LG2, ARHGAP42, RNF114, LRIG1, PPP1R9A, CMPK2, CSDE1,
L3MBTL3, COX7A2L, PPP1R21, NAA50, LAPTM4A, SCRN3, ABHD5, MAPRE1, RBM20, KLF10, CANT1, THRA, EGLN3, DNM1L, MAP3K9, MFSD6, PLEKHA3, MYRF, LIMA1, GMNC, CAMTA1, DDX5, ZNF367, FBXW11, SALL1,
SP4, MAP1B, MAPK6, RACGAP1, ZFPM2, MECP2, RASL11B, NEDD4L, ERBIN, SACS, CRIM1, PAG1, RPA2, RYR3, SLAIN2, PPP1R15B, DIP2A, SOCS6, TAFA1, GATAD2B, UXS1, STK33, MINDY2, STC1, TMEM168,
KDM2A, GPR137C, DEDD, EIF4G2, FOXJ3, YWHAG, TACC1, LDAF1, FAM199X, AP2B1, ARHGEF11, ATP1B4, NOL4, TMEM50B, MMP2, MAP3K5, UBE3A, TMEM64, CDC37L1, ITPR1, IGF1, CMPK1, TES, ST8SIA2, SMAD5,
MIDN, GNS, ZHX2, TCEAL1, FASTK, CAMSAP1, SYT6, OSBPL6, CALD1, KLHL28, ARL4A, UBE2W, HYCC2, BIRC6, CIT, MYNN, PHTF2, PPP6R2, TPRG1L, MACROD2, UBXN2A, PAN3, STAT3, NIBAN1, TRIP10,
NEURL1B, BICD2, HEG1, RFX5, TGFB1I1, TIMP2, CSNK1G1, PRR14L, U2SURP, GPT2, NDEL1, SGIP1, MCC, PIP4K2C, CNOT7, A1CF, DCAF8, FBXO31, LATS2, PDE3B, HERC3, ROCK2, TRERF1, VANGL1, UBE2B,
TRIM3, GDNF, MTURN, ZFC3H1, CLIP4, RASGEF1A, NPAT, NEUROG1, MYT1, SHC3, IQSEC2, CPEB4, SLC41A1, SPOPL, WDR1, BTF3L4, ATG2B, FBXO10, ERBB4, FOXQ1, RECK, TMEM167B, LDLRAD3, ZXDA, TRAPPC10,
SETBP1, ZNF148, PTPRD, SHOC2, ESRP1, ZNF512B, KIAA1191, N4BP1, KDM1B, ZFHX4, MED14, KIAA0513, PRDM8, ANKRD12, TSPAN9, TESMIN, FOXA1, RUNDC1, MKRN3, CCSER2, ELAVL2, CBLL1, CNOT12, USP6, ENPP4,
MAPRE3, BRMS1L, OGT, FRMPD4, PARP8, ZFP91, NF1, PRDM4, VGLL3, PFN2, SLC25A23, ERC1, ARL13B, PKIA, CAPRIN1, ERCC6, OSM, FOXP1, BNC2, ITK, MAP7, LRP1B, ARK2N, DNAJB9, MARCHF5,
RAB5C, NEK9, LASP1, EGR2, EDNRB, SUMF1, MAP4, DLG5, CDKN1A, ETV1, GCC2, MAP3K12, TNFSF11, BBX, CREB5, LRCH1, RNF2, LIMK1, CACNB1, SFMBT1, TMTC2, PITPNA, SNX16, MAML3, MAPK1,
YTHDF2, VASH2, GRAMD1A, RBMS2, GPR158, DENND10, LEFTY1, ZNF2, ZFPM1, TBC1D9, ZNRF3, SLC45A4, VPS13C, PTEN, MYLK, CUX2, RORC, HAND2, CHD9, GLIS3, DPP8, ERBB3, MYBL1, ATP13A3, TBL1X,
BTG1, PXYLP1, SH3PXD2A, CEP57, VCP, DUSP8, COL4A3, PIP4P1, MAP3K8, SCN1A, ITGA11, SCAMP5, TMBIM6, LAMP2, LCOR, MTMR4, PLSCR4, DKK1, SOBP, KIF5A, ACSL4, HIPK3, PANK3, NALF1, KMT5B,
ATXN1L, SLC17A7, E2F1, ZBTB11, SP3, ANKFY1, SLC24A2, TBC1D12, CREB1, LRP4, PTGFRN, TOX, SCAI, MBD2, USP32, PLCL1, ATF6B, RAD18, EPHB4, BCL6, WARS2, FHIP2B, MTUS1, UBFD1, PPP3CA,
GBF1, CSRNP3, CCDC71L, LNPK, RPS6KA3, ATXN7L1, ZBTB41, SEPTIN2, COBLL1, XRRA1, CREBRF, SRGAP3, SOX5, EIF5, ZNF202, AFF1, UNKL, PFKFB3, SNX13, STK38, ZDHHC9, KPNA1, RNF180, SULF1, NCOA7,
NFIB, NCOA3, CX3CL1, NEUROG2, FNBP1L, ABI1, CDKN2B, TSPYL2, RUBCN, SCN2B, TBCEL, SYNPO2, RAPGEF2, MIB1, TEAD1, HAND1, RAB11FIP4, ZBTB4, LEFTY2, PPP6R3, STX6, FGF4, CNOT6L, SLC6A8, ARHGEF17,
ANKRD13B, MYT1L, DMRTA2, TENT2, CHIC1, UBN2, NAA30, HMGB3, BARX2, ZRANB1, TFAP4, ITGA4, RLIM, TMEM217, TOLLIP, GPR12, ANKRD50, TGOLN2, SYDE1, POC1B-GALNT4, GALNT4, ICMT, KLF11, FBXO45, ANKRD13C,
ITCH, FOXK2, ADIPOR2, TBX3, GABBR2, RAB5B, FMNL3, ABCG4, NFYA, TSC1, PTPRT, TENM1, OSBP2, TNRC18, SRSF2, COL19A1, BCL7A, NFAT5, NR2F2, SLF2, SCAMP2, RORA, MXD1, FGD6, SFXN5,
CAMK2N2, YES1, AKT3, STK11, FAM131B, MAP3K3, NOL4L, DCAF7, SPRED1, GGACT, HNRNPUL2, SOX21, DNM2, SYNM, SYNC, GRK3, MYO5B, NBL1, MICOS10-NBL1, ATG2A, SMARCC2, TENT5C, SPTY2D1, SH3BP5, PLEKHO2,
SYT1, PLAG1, LARP4, ANK2, CACUL1, CACNA1C, COL4A4, ANKRD33B, RB1, DNAL1, PANX2, ATG7, RAB37, PTPRJ, ANKH, TCF4, NHLH1, FAF2, MID1, LRCH2, MOB3B, CABLES1, SAMD8, DDX3Y, CELSR2,
ZDHHC1, SDC1, NUFIP2, SUSD6, KIT, GTPBP2, PARD6B, SMAD4, PCDHA5, PCDHA4, PCDHA1, PCDHA7, PCDHA6, PCDHA3, SKI, PCDHAC1, PCDHA2, NACC2, PCDHAC2, PCDHA8, PCDHA9, PCDHA12, PCDHA13, SLC2A4RG, PCDHA10,
KCNJ10, DYNLT5, PCDHA11, IKZF4, SLC24A4, MTMR3, STXBP5, RUNX3, EPHA2, TMEM127, KCNK10, MAML1, SHANK2, ERO1B, MIER3, NAV2, MMP14, PREX1, DDX3X, FBXO28, SLC12A7, GRM5, PIK3R1, KCNJ12, PAFAH1B1,
APC, MAPK4, CDC42BPB, AP1G1, MAP4K4, PRRG4, PWWP2B, RRP1B, ARHGEF7, TNRC6B, PCMTD1, ZBTB7A, SLC5A3, UBTF, AAK1, MRTFB, CUX1, MBNL3, KLF12, DICER1, PHIP, KHNYN, GRIN2A, FRS2, BRWD3,
ELK4, KDM6B, RAB11A, CIC, TAOK1, VAPA, WNK3, ADAR, BCAT1, IGF2BP1, TFAP2B, KIAA1549L, SNTB2, REPS2, PAK2, RTN2, EFNB1, PHC3, GFRA1, KLF13, MYOCD, MTF1, MARCHF1, DYRK1A, GOPC,
DOK6, ATRN, AFG2A, ZNF618, TNRC6A, AGPS, CLUH, ABHD2, ETNK1, CDH6, FAM168B, MGA, C11orf87, EEIG1, WWC2, PLCXD3, ABL2, SLC1A2, RUNX2, CREBZF, USF3, LARP4B, AKAP13, BCL2L2, SLC4A7,
GPR180, RICTOR, NSD2, ARHGAP35, ZCCHC24, RAB8B, CNOT6, KCNA1, SPRY4, GDF11, CFAP44, SCUBE3, RIMKLA, POU2F1, CELF1, ZBTB46, NEUROD2, CCDC50, PAQR5, SELENOI, HIC2, DTX3L
